Structure: forelimb tendon
Species: Mus musculus
Database: Alliance of Genome Resources curated wild-type expression
Identifier: EMAPA:38059
Parent terms: is a limb tendon; part of forelimb
Aspect: anatomical structure

Genes expressed here (4):
- Notch1 (notch 1): (TS24, immunohistochemistry) PMID:14586790
- Scx (scleraxis scleraxis bHLH transcription factor): (TS24, knock-in reporter) PMID:34150754
- Adamts10 (ADAM metallopeptidase with thrombospondin type 1 motif 10): (TS28, knock-in reporter) PMID:30201140
- Tnc (tenascin C): (TS24, immunohistochemistry) PMID:22972626
